microRNA set: Pafah1b1
Species: Mus musculus
Database: miEAA, NPInter mature

microRNAs (30):
- mmu-miR-466c-3p
- mmu-miR-466b-3p
- mmu-miR-7a-1-3p
- mmu-miR-669f-3p
- mmu-miR-466i-3p
- mmu-miR-466a-3p
- mmu-miR-200a-3p
- mmu-miR-875-3p
- mmu-miR-467a-3p
- mmu-miR-297b-3p
- mmu-miR-467d-3p
- mmu-miR-669m-3p
- mmu-miR-297c-3p
- mmu-miR-200b-3p
- mmu-miR-181c-5p
- mmu-miR-335-3p
- mmu-miR-466e-3p
- mmu-miR-181b-5p
- mmu-miR-126a-5p
- mmu-miR-29a-3p
- mmu-miR-218-1-3p
- mmu-miR-467e-3p
- mmu-miR-181a-5p
- mmu-miR-467g
- mmu-miR-322-3p
- mmu-miR-450a-5p
- mmu-miR-467b-3p
- mmu-miR-297a-3p
- mmu-miR-466d-3p
- mmu-miR-181d-5p
